Gene set: Measles virus genotype G3 hemagglutinin protein (gene: H)
Species: Homo sapiens
Database: Enrichr library Virus-Host PPI P-HIPSTer 2020
Set type: human proteins that interact, or are predicted to interact, with a virus or viral protein
Resource: http://phipster.org/

Genes (25):
CD2, SLAMF8, CD80, NCR3LG1, CD46, BTNL8, CD96, YWHAG, HAPLN4, SVEP1, SELP, NECTIN4, BTNL9, YWHAH, TIGIT, CD55, YWHAE, BCAN, CSMD1, CD48, VSIG4, TRB, BRCA1, NECTIN3, SLAMF1
